histone H3 methyltransferase activity
Caenorhabditis elegans, Gene Ontology annotations

Catalysis of the reaction: S-adenosyl-L-methionine + a histone H3 = S-adenosyl-L-homocysteine + a methylated histone H3. Histone methylation generally occurs on either an arginine or a lysine residue.

Identifier: GO:0140938
Synonyms: histone H3 methylase activity
Parent terms: is a histone methyltransferase activity
Child terms with annotated genes: histone H3K79 methyltransferase activity (6); histone H3R17 methyltransferase activity (1); histone H3K4 methyltransferase activity (5); histone H3K9 methyltransferase activity (4); histone H3K36 methyltransferase activity (6); histone H3K27 methyltransferase activity (1)
Aspect: molecular function
Evidence codes: IBA biological aspect of ancestor

Genes annotated directly: enables, IBA (7):
set-13, set-15, set-19, set-20, set-21, set-32, set-6

Further genes annotated to more specific terms (21):
- met-1 (Histone-lysine N-methyltransferase)
- set-17 (Histone-lysine N-methyltransferase set-17)
- set-18 (Histone-lysine N-methyltransferase set-18)
- lin-59 (putative histone-lysine N-methyltransferase lin-59)
- dot-1.5 (Histone-lysine N-methyltransferase, H3 lysine-79 specific)
- set-12 (SET domain-containing protein)
- F22B7.9 (uncharacterized protein)
- set-29 (SET domain-containing protein)
- set-30 (MYND-type domain-containing protein)
- dot-1.3 (Histone-lysine N-methyltransferase, H3 lysine-79 specific)
- dot-1.4 (Histone-lysine N-methyltransferase, H3 lysine-79 specific)
- set-26 (Histone-lysine N-methyltransferase set-26)
- set-16 (PHD-type domain-containing protein)
- dot-1.1 (Histone-lysine N-methyltransferase, H3 lysine-79 specific)
- mes-4 (Histone-lysine N-methyltransferase mes-4)
- D1053.2 (Histone-lysine N-methyltransferase, H3 lysine-79 specific)
- met-2 (Histone-lysine N-methyltransferase met-2)
- set-2 (Histone-lysine N-methyltransferase set-2)
- set-25 (Histone-lysine N-methyltransferase set-25)
- mes-2 (Histone-lysine N-methyltransferase mes-2)
- dot-1.2 (Histone-lysine N-methyltransferase, H3 lysine-79 specific)
